GO term: glial cell proliferation
Species: Drosophila melanogaster
Database: Gene Ontology annotations
Description: The multiplication or reproduction of glial cells by cell division, resulting in the expansion of their population. Glial cells exist throughout the nervous system, and include Schwann cells, astrocytes, and oligodendrocytes among others.
Identifier: GO:0014009
Synonyms: glia proliferation
Parent terms: is a cell population proliferation; part of gliogenesis
Aspect: biological process
Evidence codes: IMP mutant phenotype

Genes annotated directly (3):
- Ser (Serrate): involved in, IMP PMID:23970418
- egr (eiger): involved in, IMP PMID:19019992
- cno (canoe): involved in, IMP PMID:23970418
